# multiple endocrine neoplasia

Organism: Mus musculus
Source: Alliance of Genome Resources disease annotations
Evidence codes: IEA electronic annotation

A syndrome that is characterized by tumors in at least two endocrine glands.

Associated genes (4):
- Cdkn1b (cyclin dependent kinase inhibitor 1B): implicated via orthology, IEA based on Cdkn1b (Rno)
- Ghrl (ghrelin): marker via orthology, IEA based on Ghrl (Rno)
- Ghsr (growth hormone secretagogue receptor): marker via orthology, IEA based on Ghsr (Rno)
- Max (Max protein): implicated via orthology, IEA based on MAX (Hsa)

Further genes annotated to more specific terms (4):
Fgf2, Men1, Prlr, Ret

Identifier: DOID:3125
Synonyms: ENDOCRINE NEOPLASIA; familial endocrine adenomatoses; familial endocrine adenomatosis; multiple endocrine adenomatoses; multiple endocrine adenomatosis; multiple endocrine adenopathies
Parent terms: is a Multiple Primary Neoplasms; is a Hereditary Neoplastic Syndromes; is a Endocrine Gland Neoplasms
Child terms with annotated genes: multiple endocrine neoplasia type 2A (2); multiple endocrine neoplasia type 4 (1); multiple endocrine neoplasia type 2B (1); multiple endocrine neoplasia type 1 (2)
